Transcription factor: NR3C1 (nuclear receptor subfamily 3 group C member 1) (part 2 of 10)
Species: Homo sapiens
Database: UniBind robust binding sites
Method: ChIP-seq peaks with a well-placed motif match, within 1000 bases of a transcription start site; from most of the collection's experiments

Genes with a site, most supported first, continued:
YEATS4, SNRPGP20, GPN3, FAM216A, FBXW8, COQ5, AC148477.10, ZNF140, XTBD1P3, CPB2, AL356019.2, BAZ1A-AS1, ENSG00000151327, LOC112268136, ENSG00000289208, ENSG00000287385, MIR4505, AL162171.3, C14orf132, MIR345, AL512356.4, KNL1, ZNF106, SQOR, STRA6,
UBE2Q2P1, LINC00933, ENSG00000176700, ENSG00000258476, MEF2A, ENSG00000260403, ENSG00000260778, ENSG00000291073, METTL9, ENSG00000284685, ENSG00000260782, ENSG00000205361, ENSG00000291095, HERPUD1, ACD, PARD6A, SLC7A6, NQO1, NQO1-DT, AC009139.1, MAP1LC3B, BANP, AC005304.1, AC068418.1, WSB1,
MIR4522, ACLY, BRCA1, ENSG00000262879, ANKRD40, ENSG00000279361, H3-3B, CSNK1D, ENSG00000287737, SCML2P1, LDLRAD4, RNU6-316P, RPS4XP18, ACAA2, SCARNA17, ENSG00000252139, ENSG00000267322, ME2, TCF4, AC100847.1, ATP8B1-AS1, RELCH, PIGN, RTTN, LOC105372180,
ENSG00000267530, LOC101928450, ZNF555, LONP1, C3, ENSG00000291231, CYP4F12, HSH2D, MRPL34, TMEM161A, ZNF540, ZNF571, HNRNPL, AXL, HNRNPUL1, LOC100133225, PPP2R1A, RPS9, AC245052.1, ZSCAN22, LOC105372480, LOC105373352, CCDC121, GPN1, FOSL2,
MSH6, MTIF2, PEX13, LINC02245, RPL11P1, PNO1, DNAAF10, MOGS, AC005041.5, AUP1, HTRA2, ENSG00000213400, AC022210.2, REV1, ANAPC1, ENSG00000231747, MAP3K2, MAP3K2-DT, CCNT2, ENSG00000224043, HNMT, ENSG00000226213, NAB1, RPL9P14, PIKFYVE,
PNKD, GMPPA, AC053503.5, DNAJB3, PDYN-AS1, AL158042.1, KAT14, ASIP, RPN2, MAFB, ENSG00000168746, PKIG, AL021578.1, RNU6-1146P, ADRM1, BCL2L13, IGLV1-44, LOC124905134, Z97192.4, CIMAP1B, ANKRD28, DYNC1LI1, NME6, ENSG00000289043, DALRD3,
TMEM115, ENSG00000244513, RIOX2, SLC35A5, ATG3, POGLUT1, RPL10P7, ENSG00000240471, ATP2C1, COMMD2, VEPH1, ENSG00000243675, LINC01322, ENSG00000223117, LMLN, SH3BP2, KLB, IGFBP7, AC111197.1, ENSG00000251685, AC092674.1, SEC31A, SLC10A6, TNIP3, ANXA5,
GAB1, AMACR, ENSG00000289791, ENSG00000271378, LINC02057, PIK3R1, ENSG00000249085, ZBED3, MEF2C, NR2F1-AS1, AC005355.1, PITX1-AS1, EIF4EBP3, RNF44, GFPT2, LINC00847, HEIH, RIOK1, CAGE1, RNF182, TUBB, ENSG00000237947, BYSL, MED20, ENSG00000288721,
GSTA3, CD109-AS1, SYNCRIP, ENSG00000219703, CEP85L, ARHGAP18, ADAT2, PEX3, RNA5SP221, LINC02901, PSMG3, TNRC18, HDAC9, LINC03007, INMT, INMT-MINDY4, LINC03013, EEPD1, AC005008.2, ENSG00000233491, ZNF394, SMIM30, ENSG00000289630, LINC01392, DPYSL2,
TRIM35, PTK2B, ENSG00000254034, INTS9, HMBOX1, ENSG00000290028, ENSG00000254151, TRIQK, ENSG00000253633, DCSTAMP, TRPS1, ENSG00000281641, TRIB1, ADAMTSL1, ENSG00000276535, ENSG00000290644, MIR7702, AKNA, ARPC5L, HSPA5, HSPA5-DT, MIR4673, SNORA17B, RAB9A, SH3KBP1,
ENSG00000236751, KDM5C, LINC01278, BRWD3, LOC124905202, CLDN2, OR13K1P, KCNAB2, H6PD, ENSG00000236936, USP48, PNRC2, IL22RA1, AL031432.3, ENSG00000223624, ENSG00000290006, KIAA0319L, LSM10, ENSG00000272145, LOC107984948, RNU5D-1, ENSG00000290013, USP1, C1orf141, GTF2B,
ZNF644, GABPB2, AL450992.2, ENSG00000289062, S100A12, THBS3-AS1, SLAMF8, KLHDC9, AL022310.1, TNFSF4, KIAA0040, ABL2, SMG7-AS1, AL078645.1, BRINP3, BRINP3-DT, MROH3P, HHAT, ATF3, RRP15, MTARC1, ENSG00000286231, AL645465.1, RNU6-1283P, RNU6-163P,
MEIG1, MIR1915HG, MIR1915, ITGB1-DT, HNRNPF, ZNF365, ENSG00000285837, LOC283045, REEP3, SLC25A16, ZNF503-AS1, LINC00857, SLC25A28, ITPRIP, ENSG00000233547, ENSG00000230165, ABLIM1, SHTN1, AC023283.1, TIAL1, EEF1AKMT2, ENSG00000258539, LOC105376520, FAM86GP, RNU7-50P,
STIM1, EIF3F, WEE1, RRAS2, CAPRIN1, LOC101929918, AC068205.1, HARBI1, DDB2, OR4D9, LBHD1, UBXN1, SYVN1, ENSG00000279243, AP000769.6, LTBP3, KAT5, RAB1B, ENSG00000254762, SYT12, LINC02747, TENM4-AS1, RDX, FDX1, DIXDC1,
HSPA8, AP000926.2, ENSG00000149557, APLP2, AC004803.1, FERRY3, RAD51AP1, GAPDH, ENSG00000226472, ENSG00000290531, AC024940.6, TMBIM6, SLC11A2, OR7E47P, ARHGAP9, CPM, AC091214.1, TMTC2, PGAM1P5, ATP2A2, ENSG00000289311, VPS29, MYL2, PXN, CCDC62,
ABCB9, DNAJC15, ENSG00000235285, LCP1, RB1, RB1-DT, ENSG00000270632, ARHGEF7, TRAV13-2, LRP10, GMFB, WDR89, LOC105370532, PALS1, AK7, AL158800.1, TJP1, AC022613.2, AC078909.1, SHF, ATOSA, ENSG00000279268, UACA, COX5A, BCL2A1,
ARNT2-DT, RN7SL346P, GDPGP1, CIB1, ENSG00000284626, ENSG00000260702, UQCC4, HAGH, FAHD1, RPS2, ENSG00000255198, ENSG00000255513, SNORA78, TRAF7, SNORD60, SNHG19, ENSG00000281010, RNPS1, PRSS27, ENSG00000278979, ENSG00000258186, RBBP6, NPIPB8, ZNF668, BCKDK,
AC009088.3, ABCC11, ADGRG1, ENSG00000245768, CIAO2B, CES2, MATCAP1, ESRP2, ENSG00000271129, ST3GAL2, ENSG00000279592, AC079414.3, ARLNC1, MIR4720, LINC02139, AC105429.1, RNF227, MIR4521, STX8, PIGL, MYO15A, RPL17P43, FAM222B, PHF12, CCL2,
PIP4K2B, GRB7, GSDMA, KRTAP9-6, P3H4, HSD17B1, ENSG00000267750, KIF18B, HEXIM1, AC142472.1, ENSG00000248278, AC007114.2, ENSG00000280233, ABCA8, MAP2K6, LINC01028, ENSG00000266501, RAB37, NUP85, SRSF2, MIR636, AC016168.4, ENSG00000267737, TIMP2, NPLOC4,
HGS, ARL16, AC015878.2, NPC1, RN7SL342P, LOC124904358, ZNF407, TJP3, CLPP, AC011491.3, ILF3-DT, ELOF1, ZNF791, ZNF490, PEPD, SARS2, CLPTM1, SAE1, SNRNP70, ZNF837, ID2, AC012065.1, LOC100505774, CLIP4, AC008170.1,
CYP1B1, GEMIN6, RN7SL96P, LINC01914, AC092839.2, CCDC88A, PPP4R3B-DT, PPP4R3B, SERTAD2, CEP68, INO80B, INO80B-WBP1, USP39, RNU2-63P, LOC105374852, TSGA10, ENSG00000281162, LIMS2, ZEB2, WDSUB1, NOSTRIN, FASTKD1, ENSG00000213160, TLK1, AC006460.2,
SLC39A10, ALS2, NDUFS1, EEF1B2, MIR1302-4, MARCHF4, ENSG00000236445, ENSG00000237758, RNU1-93P, AC114812.2, AC012485.2, MAVS, ENSG00000182621, MACROD2, HM13, CBFA2T2, ENSG00000279253, ENSG00000289848, STAU1, ATP5F1E, PAXBP1, EPCIP-AS1, LINC01679, AP001063.1, SLC19A1,
AP001476.3, SMTN, TTLL1, ITPR1, THUMPD3-AS1, MRPS25, AC090644.1, EFHB, KLHL25P1, NDUFAF3, TMF1, C3orf38, FAM86JP, LINC02614, AC092903.2, ALDH1L1-AS2, PLXNA1, RAB7A, AMOTL2, TM4SF18, ANKUB1, AADACP1, RSRC1, MECOM, AC007953.1,
TTC14, TTC14-DT, AP2M1, FLJ42393, OPA1, EEF1A1P23, AC080129.1, ENSG00000224614, AFAP1, RBPJ, PGCKA1, PDS5A, KIT, SRD5A3-AS1, TMEM165, UTP3, ENSG00000249055, CASP6, LOC105377378, SPRY1, AC093916.1, CDKN2AIP, CENPU, ENSG00000248517, ENSG00000279460,
SUB1, RPL37, ENSG00000233943, IPO11, SREK1IP1, CWC27, ENSG00000285804, ANKDD1B, ENSG00000214890, AC123595.2, ENSG00000251627, WDR36, AC008572.1, AC093295.1, LMNB1, ENSG00000249312, LINC02900, PCDHGC3, FBXO38, PDE6A, MIR1294, AC008625.1, STC2, RUFY1, ZFP62,
MYLK4, AL445309.1, ENSG00000181355, TFAP2A-AS2, TMEM14C, TMEM14B, TMEM14B-DT, ENSG00000272162, DDAH2, SLC44A4, EHMT2-AS1, ILRUN, DAAM2, ENSG00000124593, PRICKLE4, AL589935.3, ENSG00000218483, LOC124900219, ZNF292, LOC124901355, CD164, AL359711.2, FIG4, AK9, AL050331.2,
MED23, ENPP3, AL121970.1, TFB1M, MAD1L1, ENSG00000290091, AGMO, ABCB5, CYCS, ENSG00000253552, RNU6-565P, LANCL2, BNIP3P11, MCM7, AP4M1, FIS1, ATXN7L1, SYPL1, AC004917.1, IMMP2L, ENSG00000287011, RN7SKP223, ATP6V0A4, ENSG00000215311, PRKAG2,
XRCC2, PEBP4, KCTD9, CDCA2, MIR3622B, MIR3622A, BAG4, LSM1, ANK1, ENSG00000286878, RNU6ATAC32P, VCPIP1, C8orf34, LOC124902076, ENSG00000253912, ZNF706, CTHRC1, ENSG00000251003, KLHL38, AC100803.3, PARP10, AC109322.1, GLDC, ABHD17B, ENSG00000232743,
ERP44, INVS, ZNF462, AL359636.2, RC3H2, AL360268.1, SET, SH3GLB2, PMPCA, ENTR1, ARSF, MID1, ENSG00000233033, ENSG00000231750, NONO, FAM199X, ENSG00000236080, ZNF185, SMIM1, DNAJC11, GPR157, KIF1B, DFFA, WASF2, MATN1-AS1,
BSDC1, PHC2, ZSCAN20, PPIH, ENSG00000288772, KLHL27, NRDC, NDC1, ENSG00000286429, JAK1, FUBP1, PTGFR, AC092807.3, ABCD3, AC118469.2, PALMD, AL356488.2, SCARNA2, CIMAP3, UBE2FP3, MOV10, ATP1A1, RNVU1-19, AC253572.2, BCL9,
POGZ, FLAD1, RIT1, BCAN-AS2, RN7SL466P, UQCRBP2, FAM78B, RN7SL333P, Z97198.1, SMG7, RGS2-AS1, CSRP1-AS1, KLHL12, ENSG00000237074, VASH2, PROX1, AL513314.1, MRPL55, TRIM11, AL139288.1, AL133390.1, ENSG00000289934, STAM, STAM-DT, AL160291.1,
NCOA4, AL731555.1, ENSG00000228683, AL359195.1, PGAM1, DNMBP, OLMALINC, ENSG00000289301, OGA, PPRC1, SMC3, ENSG00000288933, FHIP2A, GFRA1, LOC107984273, PNLIPRP3, CTBP2, ENSG00000289568, SYT8, OR56B1, SYT9-AS1, LINC02709, AC087379.2, MIR6073, GTF2H1,
EHF, PTPRJ, TIMM10, CTNND1, FAM111A, MRPL16, UQCC3, CDCA5, ZFPL1, ZNRD2, ENSG00000260233, MAP3K11, MRPL11, MIR3163, FAM86C2P, ARAP1, LINC02951, TAF1D, BKGD, ENSG00000284057, TMEM123, TMEM123-DT, PTS, REXO2, SIDT2,
ENSG00000263873, LINC02744, STT3A, LOC105369558, ZBTB44-DT, ZBTB44, CCDC77, AC005865.2, ENSG00000255966, C1R, ENSG00000255885, RNU7-60P, PKP2, ALG10, ENSG00000273015, IGFBP6, AAAS, ZNF385A, ENSG00000258311, MYL6B, AC073896.5, LOC101927608, SRGAP1, RNA5SP362, NAV3,
PAWR, LIN7A, AC138123.1, LINC02453, KCTD10, PPP1CC, SH2B3, LINC00173, NOS1, TAOK3, MLEC, ZCCHC8, AC127002.2, SBNO1-AS1, AC068790.3, ENSG00000278866, ENSG00000279171, ANKLE2, HMGB1, AL139081.1, LHFPL6, LOC124903255, AZU1P1, GTF2F2, AL353660.1,
AL162497.1, IRS2, RAB20, NAXD, NAXD-AS1, PARP2, AL355075.4, RPPH1, RNASE12, TRAV38-2DV8, SLC7A7, MYH7, SDR39U1, ENSG00000258744, AL355112.1, NPAS3, SEC23A, SEC23A-AS1, RNU6-1291P, FERMT2, MAPK1IP1L, ENSG00000258989, MAX, ZFYVE1, FOS,
PPP2R5C, HSP90AA1, BRF1, LOC105370728, CCDC9B, AC051619.8, RAB27A, PYGO1, POLR2M, PARP16, FEM1B, ENSG00000278408, ETFA, MEX3B, ENSG00000272888, ENSG00000288872, JPT2, KCTD5, ENSG00000279901, OR1F2P, LINC01569, BMERB1, SYT17, VPS35L, POLR3E,
ALDOA, ZNF646, LONP2, AC137494.1, RPGRIP1L, AC026461.3, SPMIP8, CFAP20, ENSG00000260927, ENSG00000289415, TERF2, ENSG00000279591, MON1B, C16orf46, ENSG00000245059, AC136285.3, CHMP1A, SPATA33, ZNF276, TUBB3, AC092143.2, ENSG00000263312, PIMREG, DLG4, MPDU1,
MPDU1-AS1, SNORD118, PEMT, ENSG00000227543, FLOT2, AC024267.6, ENSG00000263370, MRM1, NKIRAS2, AC002401.3, CLTC, AC091271.1, CCDC47, DDX42, DDX5, AC005332.5, GRB2, TBC1D16, EIF4A3, ENSG00000279259, ENSG00000185168, TBCD, RAB12, CEP192, ENSG00000266969,
LDLRAD4-AS1, AC027449.1, RIOK3, ELP2, SLC39A6, ENSG00000288917, ENSG00000280365, SLC14A1, PMAIP1, AC090409.1, ZCCHC2, CNDP2, HSBP1L1, RNF126, AC004156.1, ENSG00000290166, ENSG00000167774, RPS28, NDUFA7, ILF3, CCDC159, ENSG00000196826, ZNF564, TRMT1, ADGRE5,
ENSG00000279300, ZNF276-AS1, LOC124904695, RBM42, ACTN4, SIRT2, NFKBIB, ETHE1, ZNF283, BCL3, ZNF114, DBP, PPP1R15A, RPS11, FPR1, ZNF766, CDC42EP5, ZNF524, AC006116.9, SLC27A5, ROCK2, MAPRE3, LINC01913, EML6, RPL26P13,
SPRED2, MEIS1, LOC112268419, C2orf68, CHMP3, KCNIP3, AC018690.1, NPAS2, ENSG00000289077, IL1R2, IL1R1, TMEM185B, PROC, ZEB2-AS1, ENSG00000275372, NR4A2, PDK1, ENSG00000225205, UBE2E3, ENSG00000236153, NDUFB3, HYCC2, CFLAR-AS1, MPP4, NOP58,
PLEKHM3, ENSG00000289002, ENSG00000230695, ENSG00000233143, EIF4E2, TIGD1, MIR5001, ENSG00000237126, RPL17P11, SH3BP4, SDCBP2, SDCBP2-AS1, LOC100289473, AL031670.1, TTLL9, RALY, RNU2-52P, ZHX3, ENSG00000237555, ENSG00000130703, MIR1-1HG, AL357033.3, AL117379.1, ENSG00000286155, LINC00308,
LINC01687, MIR155, APP, IFNGR2, ENSG00000234703, RRP1, COL6A2, ENSG00000231086, ENSG00000249333, RSPH14, LOC124900476, FBXO7, PDXP, SREBF2, ENSG00000235159, ENSG00000289044, CRELD1, MKRN2, RAF1, ENSG00000228242, RPSAP11, CNOT10, GLB1, TMPPE, ARPP21-AS1,
SEC22C, CELSR3, ENSG00000228350, MIR191, DAG1, AC137936.1, RNA5SP136, CEP97, NXPE3, MIR567, CCDC80, ZBTB20-AS4, AC026341.1, GTF2E1, ENSG00000288769, ISY1, ISY1-RAB43, ENSG00000288996, FAIM, PXYLP1, ATP1B3, PLSCR2, TM4SF1, TM4SF1-AS1, ENSG00000244541,
MME, SHOX2, PRKCI, TRA2B, NMRAL2P, ENSG00000287331, SMIM20, RPL37P14, RNA5SP160, GABRA2, ENSG00000249330, THAP9, THAP9-AS1, BMPR1B, H2AZ1, AC018797.3, UBE2D3, ENSG00000249519, ANK2, QRFPR, MFSD8, ABHD18, RNU6-531P, IL15, USP38-DT,
EDNRA, ENSG00000250357, SH3D19, GATB, AC080188.1, AC008964.1, AC114977.2, C5orf34, AC114956.1, ENSG00000248884, CETN3, CETN3-AS1, NR2F1, CAST, STARD4, STARD4-AS1, REEP5, MCC, LOX, LMNB1-DT, AC010307.3, CDKL3, UBE2B, ENSG00000273345, BRD8,
KIF20A, MATR3, CYSTM1, PCDHA4, TCERG1, ENSG00000241907, CNOT8, LINC01485, ENSG00000251670, MIR4634, CPLX2, HNRNPAB, LOC107986494, SERPINB6, LINC01011, PSMG4, ENSG00000291336, H2BC6, ENSG00000283064, LINC00240, ENSG00000287966, OR2W1-AS1, MDC1, LINC01276, MEA1,
LOC128092246, TINAG, RPL17P26, RPL26P20, MYO6, PHIP, AL356776.2, FAXC, ATG5, PPIL6, SMPDL3A, AKAP7, LINC02941, ENSG00000257065, PCMT1, RAET1E, TMEM242, ENSG00000271040, ENSG00000288959, AC073094.1, RPL21P72, SP4, ENSG00000290069, CPVL, CHN2,
SCRN1, HECW1-IT1, COA1, MIR6837, MIR6838, AC004870.4, NIPSNAP2, SPDYE10, DMTF1, STEAP2, CFAP69, ENSG00000289836, RN7SKP54, ENSG00000290116, MKRN1, TCAF1, RP1L1, ENSG00000253257, ENSG00000277466, PCM1, AC105206.1, CHILL1, LINC01605, C8orf44-SGK3, PTDSS1,
PABPC1, EXT1, SNTB1-AS2, ENSG00000253819, SACK1A, ENSG00000253258, C8orf76, LOC105375754, ENSG00000254255, ARC, SCRIB, VPS28, MAHAC, NFIB, OR13E1P, ZNF658, C9orf85, LOC101927234, AGTPBP1, ENSG00000289123, NINJ1, ENSG00000286203, CT70, NR6A1, DPM2,
GTF3C5, LOC105376306, STPG3, TRAPPC2, SCML1, ENSG00000225384, SRPX, LOC124905176, USP9X, CASK, ZNF81, TSC22D3, SLC35E2B, CDK11A, ENSG00000227775, GNB1, PARK7, MTHFR, EPHA2, ENSG00000227959, MFAP2, AL049569.1, MUL1, RPS6KA1, SLC9A1,
PTP4A2, LOC128031832, ADPRS, SMAP2, SLC2A1, SLC2A1-DT, KIF2C, MMACHC, CCDC163, PDZK1IP1, TMEM59, ENSG00000233203, AL357078.2, ENSG00000271576, SLC35A3, AC118553.1, ENSG00000283761, ENSG00000227832, POLR3C, RNF115, ENSG00000234283, AL450992.1, S100A16, AL513523.3, RPS27,
TPM3, EFNA1, FDPS, RUSC1, RUSC1-AS1, UBQLN4, TSACC, CCT3, SH2D2A, ETV3, PRRX1, MIR199A2, ENSG00000230630, RASAL2, LINC00272, TMEM9, ENSG00000235121, LINC00303, RHEX, UTP25, LINC00467, ENSG00000287033, PACC1, SMYD2, KCNK2,
ENSG00000221571, LOC124900455, ENSG00000289057, IRF2BP2, MTR, CHRM3-AS2, AL359764.2, KMO, ZNF692, AKR1C1, U8, PFKFB3, GATA3, FRMD4A, NMT2, ARL5B, LINC00836, SVIL, ENSG00000234811, MIR3611, CUL2, SLC16A9, ENSG00000289834, ENSG00000289592, ZSWIM8,
KAT6B, PANK1, PANK1-AS1, HECTD2, ZNF518A, AC021037.1, GPAM, TCF7L2, HABP2, CCDC186, MIR2110, TRUB1, SFXN4, WDR11, WDR11-DT, BX469938.1, AL731577.1, INPP5A, PTDSS2, MIR5691, ANO3, BEST1, AP003064.1, C11orf24, LOC105369363,
KRTAP5-14P, ARHGEF17, PGM2L1, AP001085.1, MIR548AL, USP35, KCTD21, ENSG00000255471, CTSC, CHORDC1, MMP7, ELMOD1, CFAP68, FDXACB1, ENSG00000258529, HSPB2, HSPB2-C11orf52, PIH1D2, NKAPD1, TTC12, RNU6-1107P, BUD13, BUD13-DT, ZPR1, AP002762.3,
SCN3B, TMEM218, KCNJ5, SNX19, KDM5A, ERC1, ITFG2-AS1, KCNA5, EMG1, PHB2, ENSG00000290146, LRP6, ERP27, PPFIBP1, MRPS35, ENSG00000256377, DENND5B, ALG10B, ENSG00000240759, SLC38A1, NCKAP5L, BCDIN3D-AS1, COX14, LARP4, AC079313.2,
ATP5F1B, MYO1A, MBD6, CDK4, GIHCG, LINC02454, SLC6A15, RLIG1, LINC01619, PLEKHG7, CEP83, CEP83-DT, USP44, AC084398.2, ENSG00000289387, MTERF2, RAD9B, ENSG00000278993, AC069234.3, MIR4700, ANAPC5, VPS33A, ENSG00000256861, AC027290.1, ADGRD1,
ENSG00000279976, NOC4L, DDX51, ENSG00000280311, RNF6, AL138966.2, LINC02343, SUPT20H, TSC22D1, ENSG00000225727, VPS36, ENSG00000286334, METTL17, TRAJ24, TRAJ23, HAUS4, MIR4707, ENSG00000258457, ENSG00000259132, ENSG00000280129, STXBP6, RNU6-864P, PPP2R3C, PRORP, ENSG00000258790,
TRAPPC6B, RN7SKP193, AL352979.4, DHRS7, MAX-AS1, PLEKHH1, ENSG00000289340, JDP2, ENSG00000259319, FLRT2-AS1, HISLA, ENSG00000275198, AL512791.1, SNORD114-27, ENSG00000259088, WDR20, AL132712.1, ANP32AP1, ENSG00000259380, CTDSPL2, ENSG00000259595, PATL2, FBN1, FBN1-DT, DTWD1,
FAM227B, TMOD3, USP3, CSNK1G1, TRIP4, ANKDD1A, CLPX, SLC24A1, INTS14, CCDC33, ENSG00000290666, ENSG00000291028, ENSG00000254779, LOC105370947, ENSG00000259630, ENSG00000259367, HDDC3, ENSG00000258754, ARRDC4, AC118658.1, UNKL, ECI1, ENSG00000215154, LOC652276, CDIP1,
AC007014.2, ZC3H7A, ENSG00000242307, AC026401.1, GP2, SBK1, LOC124903670, SETD1A, AC135048.3, FUS, HDIP1, CX3CL1, LRRC36, NRN1L, DUS2, DDX28, ENSG00000260459, AC099314.1, TAT-AS1, CMC2, CENPN, ENSG00000286221, ENSG00000289423, CYBA, RNF166,
MC1R, NLRP1, GABARAP, ENSG00000279641, ZBTB4, RANGRF, CFAP52, ADORA2B, AC020558.1, SACK1G, SLC47A1, SLC47A2, ALDOC, SPAG5, MYO18A, BLMH, AC022916.4, PIGW, MYO19, CISD3, CDK12, AC004231.3, FKBP10, RPL27, ETV4,
ARHGAP27, FAM117A, LOC101927557, DYNLL2, DYNLL2-DT, RNF43, ENSG00000267653, KCTD2, ATP5PD, JPT1, AC015802.7, TMC6, PGS1, C1QTNF1, AC087741.1, MCRIP1, RBBP8, AC090912.1, MIR4741, SS18, AC006249.1, INO80C, ENSG00000267140, ENSG00000289891, CELF4,
LOC124904288, AC010776.2, AC005909.2, LINC01910, ENSG00000275827, CTDP1, CTDP1-DT, AC068473.5, TCF3, SCAMP4, NFIC, TEKTIP1, RFX1, AC022098.4, ADGRL1, ENSG00000266904, ZNF56P, ENSG00000280023, AC092295.1, ZNF260, CAPN12, BLVRB, SPTBN4, SMG9, ZNF223,
ZNF226, AC138470.2, PPP1R37, ENSG00000267348, SYMPK, CCDC61, PPP5C, PRKD2, SPHK2, RPL18, KLK2, KLKP1, SPACA6, ZNF784, ZSCAN5A, ZNF542P, ZNF671, ZNF552, ZNF8-ERVK3-1, ZNF8-DT, ZNF8, ZNF497, ENSG00000268230, ENSG00000269054, AC012313.9,
PIK3CDP1, ENSG00000236008, AC104794.4, AC079148.2, LAPTM4A, ENSG00000223734, ENSG00000224361, ENSG00000217643, LBH, BIRC6, LOC100271832, AC016995.1, GALM, SLC8A1, COX7A2L, RTN4, REL, REL-DT, SNRPG, CYTOR, ZNF514, AC092675.1, LIPT1, ENSG00000273155, TXNDC9,
RNF149, MIR5696, LIMS1-AS1, PTPN18, DARS1-AS1, AC009951.5, ENSG00000276706, TEX41, LINC02478, RBMS1, DPP4, TTC21B, ENSG00000228507, ENSG00000234061, ITGA6, RAPGEF4, WDR75, AKAP19, STAT1, PARD3B, ENSG00000279348, RPL37A, RPL37A-DT, DOCK10, COPS7B,
PER2, ENSG00000283635, MTERF4, ENSG00000289253, STK25, ENSG00000289555, RPL21P2, OTOR, RIN2, NANP, ZNF337-AS1, LINC00028, LPIN3, RIPOR3-AS1, RPL29P35, NELFCD, ENSG00000285091, ENSG00000289837, ENSG00000174403, ENSG00000225978, HAR1B, ENSG00000274915, TPD52L2, ENSG00000290226, ENSG00000214976,
AP000477.3, MRPL39, LINC00161, LINC00112, LINC00479, ABCG1, WDR4, SLX9, LINC01547, AL008638.3, ASCC2, TBC1D10A, YWHAH, APOL2, MYH9, LOC124905119, TNRC6B, ZC3H7B, TEF, ACO2, ENSG00000289947, ITPR1-DT, ENSG00000290044, XPC, LSM3,
CCDC174, RARB, SLC4A7, CSRNP1, AC092053.2, CCR3, SCAP, SMARCC1, PLXNB1, GPX1, HEMK1, DCP1A, PRICKLE2-AS3, FRMD4B, MIR1284, EBLN2, AC026100.1, ENSG00000244119, ALCAM, MIR5092, ALDH1L1, ENSG00000280053, ACAD9-DT, MRPS22, TFDP2,
WWTR1-AS1, WWTR1, ACTRT3, AC078802.1, ENSG00000226779, RNU6-681P, GNB4, SNHG33, AC022498.1, TM4SF19, ENSG00000273331, ADD1, HTT, LAP3, ARAP2-AS1, SRP72, ENSG00000289393, ENSG00000249985, FAM47E, ENSG00000224207, ENSG00000246560, ENSG00000251312, LOC105377366, ALPK1, RFPL4AP4,
GASK1B, PSME2P3, AC074344.2, MSMO1, AC019193.2, WWC2-AS2, WWC2-AS1, LINC02982, RETREG1, LOC124900637, LOC124900957, ANXA2R, ZBTB35, ENSG00000289462, TMEM161B, TMEM161B-DT, ADGRV1, GLRX, ENSG00000224032, SRFBP1, AC025465.1, SHROOM1, XTBD1, JADE2, APBB3,
SLC35A4, WDR55, SH3RF2, GRXCR2, RBM22, MIR1303, GEMIN5, FOXI1, LINC01944, AC008429.3, UIMC1, EXOC2, ENSG00000271727, LYRM4-AS1, DSP-AS1, LINC01108, ENSG00000289863, SLC17A1, H2BC4, ZNF165, AL121944.1, ENSG00000289100, KCTD20, PXT1, MDGA1,
CCND3, PLA2G7, EFHC1, GCLC, ENSG00000286875, ENSG00000271793, PNRC1, USP45, SNX3, ENSG00000286562, WASF1, AMD1, REV3L, TRAF3IP2-AS1, ENSG00000218180, ENSG00000288977, AHI1, AHI1-DT, LOC124901409, TXLNB, ENSG00000285991, MIR1273C, EIF3B, ENSG00000244167, AC002480.2,
CBX3, HNRNPA2B1, GLI3, PSPH, CHCHD2, POR, MAGI2-AS3, SEMA3E, DMTF1-AS1, SRI, STEAP2-AS1, ENSG00000105793, ENSG00000280440, CDK14, AC005046.1, LAMB1, CAV2-DT, CAPZA2, SLC13A1, SLC35B4, FMC1, FMC1-LUC7L2, NDUFB2, NDUFB2-AS1, MGAM,
RNY1, GHET1, LMBR1, OR7E10P, LONRF1, AC027117.1, LOC100128993, ENSG00000279302, CCDC25, AC137579.1, EIF4EBP1, ENSG00000289603, RP1, AC084082.1, CSPP1, COPS5, ENSG00000253784, ELOC, LY96, ZC2HC1A, ENSG00000286675, STK3, ATP6V1C1, AP003550.1, AP000428.2,
EIF3E, TNFRSF11B, FBXO32, NSMCE2, PTCSC1, ENSG00000289050, LINC01300, GLI4, EEF1D, TIGD5, CPSF1, AC233992.3, ZNF34, ZNF252P-AS1, ZNF252P, LOC124902108, MIR101-2, AL158147.1, MPDZ, RPL7AP47, DENND4C, RPS6, ENSG00000288586, ZBTB5, TOMM5,
ENSG00000256966, GCNT1, MIR4289, S1PR3, MIRLET7A1HG, ERCC6L2-AS1, ERCC6L2, ACNATP, PRPF4, CDC26, TMEM268, CNTRL, GOLGA1, AL669970.2, LINC02846, PHPT1, SSNA1, ANAPC2, AL591503.1, UXT, UXT-AS1, RBM3, AC115618.1, CCNB3, ZMYM3,
TBX22, ENSG00000237458, LINC00629, FHL1, SLC6A8, MECP2, TPRG1L, AL513320.1, KLHL21, MIR34A, KAZN, FAM131C, ATP13A2, ENSG00000288636, MRTO4, EMC1, ECE1, LOC107984928, PAFAH2, PTPRU, LINC01778, SERINC2, NDUFS5, MACF1, TSPAN1,
TTC39A-AS1, CC2D1B, AL513218.2, CZIB, CZIB-DT, TCEANC2, MIR4781, GNG12-AS1, ENSG00000287372, SLC44A3-AS1, RTCA, ENSG00000224616, TMEM167B, TMEM167B-DT, CFAP276, RBM15, RBM15-AS1, CHI3L2, DENND2D, CD101-AS1, PHGDH, SEC22B, CD160, PIAS3, HJV,
ACP6, H2AC20, ANP32E, ENSA, LOC112268239, VPS72, THEM4, NPR1, GATAD2B, UBAP2L, LTAP1, ATP8B2, ADAM15, SCARNA4, ARHGEF2, MRPL24, CFAP45, MIR4259, ENSG00000287040, AL121987.1, MPC2, DCAF6, ENSG00000233537, RNF2, AL136987.1,
RGS2, AC096631.1, PPP1R12B, RNU6-418P, SYT14, AL356310.1, AC092803.4, AC092803.1, ENSG00000282718, PTPN14, DUSP10, AIDA, JMJD4, IBA57-DT, H2AC25, H2BC26, TSNAX, TSNAX-DT, TSNAX-DISC1, ENSG00000287856, SIPA1L2, MIR4671, ARID4B, GGPS1, TBCE,
LOC124904559, ADSS2, CATSPERE, HNRNPU, BX323046.1, ZNF692-DT, PITRM1, ENSG00000233117, AKR1C2, RNU6ATAC39P, AL731559.1, DCLRE1C, ENSG00000236894, RAB18, ENSG00000237797, EPC1, ZNF33A, CCNYL2, ZNF33B, LOC105378268, BMS1, MSMB, PRKG1, LOC105378305, AIFM2,
P4HA1, POFUT4, ENSG00000279689, PTEN, PCGF5, PPP1R3C, FGFBP3, ZFYVE27, ENSG00000231188, ADD3, ADD3-AS1, MIR548E, TUBGCP2, MTG1, SLC67A1-AS, NUP98, COX6CP5, SCUBE2, AC124276.1, MIR6124, BTBD10, AC021269.3, LINC02683, PSMA1, ENSG00000256206,
NUCB2, ENSG00000254708, RAG1, ACCS, MADD, CELF1, ENSG00000255073, ENSG00000280010, AP003064.2, INTS5, SNX15, NEAT1, RNF121, XNDC1N, XNDC1N-ZNF705EP-ALG1L9P, ARAP1-AS2, COA4, ENSG00000256098, TSKU, TMEM126B, SYTL2, MED17, YAP1, LOC102723838, WTAPP1,
LINC02762, NXPE1, SLC37A4, SORL1, NRGN, FOXRED1, SRPRA, PRDM10, PRDM10-DT, NTM-AS3, ITFG2, ENSG00000258325, CHD4, ENSG00000285238, ZNF705A, KLRD1, SMIM10L1, AC134349.1, LDHB, ENSG00000285854, ENSG00000255968, MED21, CPNE8, PRICKLE1, SCAF11,
ENSG00000289046, FKBP11, FAM186A, ATF1, KRT7-AS, HOXC8, AC009779.5, PA2G4, NAB2, MARS1, LOC128125814, LINC03235, TBC1D30, AC073530.1, CCT2, MIR3913-1, MIR3913-2, ENSG00000236333, ENSG00000257894, TMTC3, CEP290, AC009522.1, ENSG00000258290, CRADD, NTN4,
RMST, AC069437.1, GAS2L3, EID3, PWP1, UBE3B, PPTC7, OAS1, TMEM120B, PSMD9, ENSG00000256950, AC069503.4, SBNO1, MIR8072, RAN, ENSG00000256810, FBRSL1, ZNF84, ZNF84-DT, CRYL1, AL512652.1, NUP58, AL590787.1, MTUS2, USPL1,
VWA8, VWA8-AS1, AKAP11, COG3, FNDC3A, DLEU2, ENSG00000233672, ENSG00000250299, ENSG00000273784, SSR1P2, TBC1D4, OBI1, CLDN10, DNAJC3, DNAJC3-DT, ITGBL1, AL163534.1, LIG4, COL4A2-AS1, MCF2L, TRAV36DV7, ENSG00000259003, ENSG00000259054, PCK2, IPO4,
AL136295.17, GMPR2, NEDD8, NEDD8-MDP1, RABGGTA, AL096870.6, AL096870.8, PSMA6, BRMS1L, AL162311.3, AL121790.2, LOC100420765, KLHL28, TOGARAM1, ARF6, CDKL1, AL359397.1, ARID4A, SIX1, MIR4708, ATP6V1D, EIF2S1, LOC107984709, AL133445.3, ENSG00000275630,
RIOX1, ALDH6A1, LIN52, AC013451.2, AF111167.1, POMT2, GSTZ1, AL049775.2, AL096869.3, RIN3, CCNK, SNORD114-29, DIO3OS, PACS2, GPR176-DT, SLC30A4, AC012405.1, SEMA6D, MINDY2, TPM1, IQCH, AC048383.1, AC009269.3, ENSG00000259676, KIF7,
MESP1, ENSG00000259441, UNC45A, VPS33B, VPS33B-DT, AC068831.6, ENSG00000284946, ENSG00000258773, AC012409.1, ASB7, ALDH1A3-AS1, GFER, ABCA3, ENSG00000289222, ZNF205, ZNF174, ZSCAN32, NAA60, MGRN1, ENSG00000261442, CARHSP1, CARHSP1-DT, ENSG00000262420, MRTFB, LOC124903658,
ERI2, ATXN2L, AC145285.3, SLC7A5P1, ENSG00000288632, ENSG00000288983, AKTIP, MT1M, PSME3IP1, CCDC102A, LOC388282, SLC38A7, HSD11B2, AC009061.1, ATP6V0D1, ATP6V0D1-DT, AC027682.4, SLC12A4, AC020978.5, AC020978.4, PLA2G15, RNU6-1262P, DDX19B, SNORD71, ATXN1L,
DHX38, TXNL4B, FA2H, BCAR1, WFDC1, FBXO31, CTU2, ZNF778-DT, VPS53, ABR, CRK, RILP, ENSG00000280333, CYB5D2, MED11, CAMTA2, AC004771.3, DHX33, ENSG00000262099, ACADVL, EIF5A, ENSG00000181222, NAA38, KRABD2, ENSG00000263648,
SPECC1-DT, ENSG00000233098, TNFAIP1, IFT20, RHOT1, MYO1D-DT, PEX12, ZNHIT3, RNA5SP440, RPL23, RAPGEFL1, DNAJC7, PSME3, SLC25A39, LOC124904009, SP2, ENSG00000264920, HOXB13, SMIM36, ENSG00000285897, MTMR4, SEPTIN4-AS1, LOC124904154, MRC2, CEP95,
AXIN2, RNA5SP444, AC134407.1, LINC02097, SOX9-AS1, ENSG00000265342, MYO15B, AC068594.1, LINC01987, LINC01993, RBFOX3, CARD14, RNF213, CHMP6, CCDC57, NARF, NARF-AS2, WDR45B, ENSG00000279613, LPIN2, ANKRD12, AP005264.1, PSMG2, PTPN2, MIR4526,
DSG1-AS1, RNF138, RPRD1A, TXNL1, NARS1, PHLPP1, CYB5A, ATP9B, TXNL4A, AC004637.1, MPND, ZNF358, MCOLN1, PNPLA6, EVI5L, TYK2, SYDE1, ENSG00000268564, ENSG00000225067, AP1M1, AC020911.3, ENSG00000289333, NR2F6, ENSG00000273654, LSM4,
SUGP1, MAU2, ATP13A1, AC020905.1, FXYD3, ZNF570, ZNF569, MRPS12, PAK4, NUMBL, POU2F2, ENSG00000254887, PAFAH1B3, PRR19, ZNF428, ZNF221, BCAM, NECTIN2, FOSB, TMEM143, SEC1P, RCN3, TBC1D17, AKT1S1, CTU1,
ZNF417, ENSG00000269476, ENSG00000252211, NBAS, HS1BP3, ASXL2, CENPA, KHK, LINC01460, ATL2, SRSF7, LOC101929667, MTA3, LOC107985876, LOC107985767, ENSG00000289855, AC092155.1, AAK1, PCGF1, SUCLG1, ENSG00000289076, MAT2A, ENSG00000229498, RPIA, ZNF2,
ENSG00000289685, LINC03052, ENSG00000291126, AC012307.1, AC021188.1, ENSG00000256637, RANBP2, GYPC, IWS1, RNA5SP106, LYPD6B, PKP4-AS1, TANK, ENSG00000224467, STK39, LINC01960, OSBPL6, ZNF385B, AC093639.2, ENSG00000213110, GTF3C3, SGO2, CLK1, NIF3L1, PPIL3,
CCNYL1, FN1, GPBAR1, CATIP-AS2, CNPPD1, SP100, CAB39, ENSG00000235013, NUCLEOLIN, DIS3L2, ENSG00000274269, ZNF343, ENSG00000256566, NOP56, MIR1292, UBOX5, FASTKD5, OVOL2, GINS1, AHCY, UQCC1, RBL1, AL136172.1, SRC, SNHG11,
ENSG00000132832, NCOA5, RNU6-563P, CSE1L, CSE1L-DT, DPM1, MOCS3, ENSG00000235415, AL109829.1, RBM38, AL354984.1, FAM217B, PPP1R3D, RTEL1, ENSG00000286146, LOC105372738, AJ009632.1, ENSG00000226580, ENSG00000232855, CBR3, CBR3-AS1, HLCS, ENSG00000289445, PSMG1, AF129408.1
